Organism: Homo sapiens
Source: Probes & Drugs

Targets (26):
- BLM (BLM RecQ like helicase): biochemical pActivity 6.55
- KMT2A (lysine methyltransferase 2A): biochemical pActivity 4.85
- CYP3A4 (cytochrome P450 family 3 subfamily A member 4): biochemical pActivity 4.8
- HIF1A (hypoxia inducible factor 1 subunit alpha): biochemical pActivity 4.8
- CYP2C9 (cytochrome P450 family 2 subfamily C member 9): biochemical pActivity 4.5
- SLC6A2 (solute carrier family 6 member 2): biochemical pActivity 4.55
- CACNA1C (calcium voltage-gated channel subunit alpha1 C): cellular pActivity 5.31
- NPSR1 (neuropeptide S receptor 1): biochemical pActivity 4.6
- FFP: biochemical pActivity 4.32
- LMNA (lamin A/C): biochemical pActivity 6.05
- ADRA1A (adrenoceptor alpha 1A): biochemical pActivity 5.59; cellular pActivity 5.22
- CYP2C19 (cytochrome P450 family 2 subfamily C member 19): biochemical pActivity 7.0
- NFKB1 (nuclear factor kappa B subunit 1): biochemical pActivity 5.25
- SCN5A (sodium voltage-gated channel alpha subunit 5): biochemical pActivity 4.4; cellular pActivity 4.41
- KCNH2 (potassium voltage-gated channel subfamily H member 2): inhibitor; biochemical pActivity 5.46
- OPRK1 (opioid receptor kappa 1): biochemical pActivity 4.97
- MEN1 (menin 1): biochemical pActivity 4.85
- SLC6A4 (solute carrier family 6 member 4): inhibitor; biochemical pActivity 8.66; cellular pActivity 7.42; drug target
- SIGMAR1 (sigma receptor chaperone 1): binding agent; biochemical pActivity 7.44
- IMPA1 (inositol monophosphatase 1): biochemical pActivity 5.0
- CYP1A2 (cytochrome P450 family 1 subfamily A member 2): biochemical pActivity 6.8
- CYP2D6 (cytochrome P450 family 2 subfamily D member 6 (gene/pseudogene)): biochemical pActivity 4.9
- TMEM97 (transmembrane protein 97): biochemical pActivity 5.07
- PMP22 (peripheral myelin protein 22): biochemical pActivity 4.52
- SLC6A3 (solute carrier family 6 member 3): biochemical pActivity 4.35; cellular pActivity 8.84
- PTPN11 (protein tyrosine phosphatase non-receptor type 11): biochemical pActivity 6.45

Compound: fluvoxamine
